# inositol-1,2,4,5,6-pentakisphosphate 5-phosphatase activity

Organism: Candida parapsilosis CDC317
Source: Gene Ontology annotations
Aspect: molecular function
Evidence codes: IEA electronic annotation

Catalysis of the reaction: 1D-myo-inositol 1,2,4,5,6-pentakisphosphate + H2O = 1D-myo-inositol 1,2,4,6-tetrakisphosphate + phosphate.

Genes annotated directly (1):
- CPAR2_703270 (phosphatidylinositol-3-/phosphoinositide 5-phosphatase): enables, IEA

Identifier: GO:1990651
Parent terms: is a inositol pentakisphosphate phosphatase activity
